Transcription factor: ZNF317 (zinc finger protein 317)
Species: Homo sapiens
Database: ChEA3 tissue library, all tissues
Content: genes co-expressed with the factor in samples of this tissue

Co-expressed genes (300):
UOX, COX6CP13, RP1-152L7.5, ITK, RPL29P28, TRMT2B, AC006987.4, PPAN-P2RY11, CTD-2054N24.1, LONRF1, ELOCP31, WBP1LP2, CTD-3148I10.9, TPI1P2, RP11-60C6.5, WDR43, MBD1, KRT18P31, RBM22, PTGER4, OSTCP5, PPP1R15A, LCP1, VDAC2P3, SLC35F4,
PPY2P, SMCR8, WARS2, MBNL1, RP11-342L8.2, TNFAIP8, NPM1P10, RPL3P8, MTA2, USF1, DDX21, CXCR4, PMAIP1, SF3A1, PPIAP1, PHC3, ENSAP2, RGS1, GTF3C4, DOCK2, RPRD2, NEU3, ZNF335, BTK, KLRF1,
OTUD4, MTCO3P39, TNFAIP3, AC006116.27, PPP4R3A, CDC42SE1, USP36, PPP1R10, ZNF776, ZNF468, NUP153, AC012065.5, RP11-956J14.2, GTF3C2, UMAD1, PAX5, FYTTD1, ARPC3P1, NCKAP1L, CTD-2063L20.1, RASSF1, SEC22B, RUNX3, RP11-697N18.1, LDHAP3,
BRD2, ZNF267, SRSF4, RP11-287D1.3, TRNT1, ZNF195, CNN2P4, TRDV1, PTPN6, ILDR2, KDM2A, FAM117B, RPL3, SPTY2D1, YWHAZP7, PPP1R16B, PPTC7, PPAN, MYO1G, ALG6, SAMD3, OR1F12P, PRSS16, MCM9, BRPF1,
MTRR, AC007790.4, HASPIN, PELI1, ETV3, NRROS, KLF13, CTC-429P9.4, PATL1, TRAPPC10, ATF4, GOSR2, TLE3, CSRNP1, CTDSPL2, NR3C1, NFKBIA, SF3B1, RNF6, PRPF4, DPH2, TDRKH, CTNNA1P1, RIOK1, BIN2P2,
RHOH, NUP210, PDS5A, INPP5K, JMJD1C, ZBTB21, RP11-685B14.1, CDK7P1, RP3-455H14.1, PRPF8, TIMCCP1, FAM53C, YARS1, MED24, SPRTN, LAPTM5, BCL2L11, RP5-972B16.2, AC067940.1, SLFN11, SENP3-EIF4A1, RPS15AP5, MEPCE, CWC25, ZAP70,
DDX3X, SHLD2P2, SPN, RASGRP2, CDCP1, RPS6P12, ACTG1P1, RELB, CYTH1, WDR4, UBA52P8, ETF1, JAK3, TRBV2, CD53, CLK1, HCLS1, CASP8, SMAD7, HSP90AB1, ELF1, EIF4A1, TEC, RMND1, PPRC1,
RP1-130G2.1, HTR2B, URB2, TPP2, IL10RA, STK4, RREB1, TOX, NUP98, ETFDH, TSC22D3, DHX38, TMEM131L, PPP6R3, CLUHP3, BCAS2P1, OSBP, IRF4, NLRC5, KLHL18, SLC25A5P8, RETREG3, IL2RG, PIGO, FTLP2,
KLLN, DDX47, RPS4XP9, C17orf67, RFWD3, STK26, MTND5P2, M6PR, RAB33B, OSGIN2, ELF4, MEMO1, CTB-133G6.1, RP11-815N9.2, TIMM9P2, RPSAP67, PRMT2IP, RP11-354K4.1, NUFIP2, FBXO33, IL21R, SYK, LRRFIP1P1, PPP1R15B, ZNF597,
RBM39, RNF216, TRIB1, AEN, GNA13, HSPA8P11, HNRNPA1P60, TIPARP, TSPYL2, MDC1, RPL30P7, CHST11, PARVG, EEF1AKMT3, RNF32, SLC4A10, PIKFYVE, CYTIP, TRMT6, SLC25A19, CBLL1, NIP7, SDE2, ZNF414, ZXDB,
UBAP2L, TMC6, PIK3CG, RELT, MOB1A, LY75, HNRNPF, FMNL1, MORC2, ETS1, RBM15, RASSF5, RNF139, BTAF1, RASAL3, CARD11, ERN1, CRTC2, GPR75-ASB3, INTS6L, PIK3IP1, NPM1P32, DDX5, FAS, CD48,
P2RY8, IGKV1-39, CPSF7, MICB, NOP56P3, ARHGAP30, MAFG, SETP9, LINS1, TGFBRAP1, GEMIN4, CHRM3, CNOT1, MAP3K14, YRDC, CYLD, RIPK2, LRRC37A15P, ABCF2, RUNX1, MYO9B, ZBTB24, ANKRD33B, TAGAP, AC079807.1
